GO term: intracellular transport
Species: Homo sapiens
Database: Gene Ontology annotations
Description: The directed movement of substances within a cell.
Identifier: GO:0046907
Parent terms: is a transport; is a cellular localization; is a establishment of localization in cell
Child terms with annotated genes: mitochondrial transport (78); intracellular protein transport (497); endoplasmic reticulum to Golgi vesicle-mediated transport (124); vacuolar transport (168); nuclear migration (24); synaptic vesicle budding from endosome (3); endosomal transport (294); cytosolic transport (141); cytoskeleton-dependent intracellular transport (229); intracellular lipid transport (48); synaptic vesicle recycling via endosome (6); endosome to pigment granule transport (11); peroxisomal transport (23); cytosol to endoplasmic reticulum transport (5); nuclear transport (217); Golgi to secretory granule transport (3); COPII-coated vesicle cargo loading (18); receptor-mediated endocytosis involved in cholesterol transport (2); clathrin-dependent synaptic vesicle endocytosis (2); calcium ion import into sarcoplasmic reticulum (2)
Aspect: biological process
Further genes annotated only to more specific terms: 1197
Evidence codes: IDA direct assay; ISS sequence or structural similarity; NAS non-traceable author statement; TAS traceable author statement

Genes annotated directly (8):
- APPBP2 (amyloid beta precursor protein binding protein 2): acts upstream of or within, IDA PMID:9843960
- CSPG5 (chondroitin sulfate proteoglycan 5): involved in, TAS PMID:12885772
- FMN2 (formin 2): involved in, ISS
- GNAS (GNAS complex locus): involved in, NAS PMID:7997272
- RAB14 (RAB14, member RAS oncogene family): involved in, NAS PMID:15004230
- SDCBP2 (syndecan binding protein 2): involved in, NAS PMID:11152476
- SPIRE1 (spire type actin nucleation factor 1): involved in, ISS
- SPIRE2 (spire type actin nucleation factor 2): involved in, ISS
